# 5'-Thymidylic acid

Organism: Homo sapiens
Source: DSigDB
Evidence: text mining of abstracts

Genes named with it (15):
- ATP8A2 (ATPase phospholipid transporting 8A2): PMID 23351158, 24556140, 22243413, 23394555, 20451531, 24846781
- DDR2 (discoidin domain receptor tyrosine kinase 2): PMID 22009263, 23076596, 21825060, 20860090, 21673071, 20231284
- DHFR (dihydrofolate reductase): PMID 21906669, 21744813, 22224900, 22691309, 24053355, 23813474
- DTYMK (deoxythymidylate kinase): PMID 22908966, 23043329, 23385749, 20860090, 22422522, 23634301
- FGF23 (fibroblast growth factor 23): PMID 22462533, 22462533, 22145450, 22145450, 22023931, 24880094
- GGH (gamma-glutamyl hydrolase): PMID 21170873, 21341243, 23149755, 19636555, 24553176, 22649255
- HPD (4-hydroxyphenylpyruvate dioxygenase): PMID 23149755, 24460328, 24788663, 24788663, 24553176
- MTHFR (methylenetetrahydrofolate reductase): PMID 21647531, 21752986, 22691309, 20580582, 20817226, 22649255
- PTH (parathyroid hormone): PMID 22462533, 23873336, 22796419, 21344299, 23080188, 21594582
- RAPGEF5 (Rap guanine nucleotide exchange factor 5): PMID 23897180, 21170873, 21341243, 22145450, 22023931, 21509211
- SHMT2 (serine hydroxymethyltransferase 2): PMID 21906669, 24914963, 23700346, 22691309, 22194612, 24500934
- TAF8 (TATA-box binding protein associated factor 8): PMID 23194664, 22024240, 21068232, 23146066, 24134187, 23076070
- TAS2R62P (taste 2 receptor member 62, pseudogene): PMID 20595007, 22512654, 23481354, 21633987, 24422556
- TK2 (thymidine kinase 2): PMID 23351158, 21673071, 21673071, 20544519, 23288848, 21491329
- TYMS (thymidylate synthetase): PMID 20445247, 23155486, 23653343, 20595007, 22295882, 22512654
